# GO0042554 superoxide anion generation

Organism: Homo sapiens
Source: miEAA, miRWalk GO mature

microRNAs (12):
- hsa-miR-1-3p
- hsa-miR-124-3p
- hsa-miR-148b-3p
- hsa-miR-155-5p
- hsa-miR-15b-5p
- hsa-miR-197-3p
- hsa-miR-199a-5p
- hsa-miR-26b-5p
- hsa-miR-320a-3p
- hsa-miR-335-5p
- hsa-miR-377-3p
- hsa-miR-378a-3p
